Structure: upper jaw molar enamel organ
Species: Mus musculus
Database: Alliance of Genome Resources curated wild-type expression
Identifier: EMAPA:18302
Parent terms: is a upper jaw tooth enamel organ; is a molar enamel organ; part of upper jaw molar epithelium
Aspect: anatomical structure

Genes expressed here (24):
- Bmp2 (bone morphogenetic protein 2): (TS22, RNA in situ) PMID:15136142
- Bmpr1a (bone morphogenetic protein receptor, type 1A): (TS24, RNA in situ) PMID:21034733
- Cdh1 (cadherin 1): (TS26, immunohistochemistry) PMID:11878758
- Cdkn1a (cyclin dependent kinase inhibitor 1A): (TS22, RNA in situ) PMID:15136142
- Dlx2 (distal-less homeobox 2): (TS22, RNA in situ) PMID:11180832
- Dlx3 (distal-less homeobox 3): (TS22, RNA in situ) PMID:11180832
- Edar (ectodysplasin-A receptor): (TS22, RNA in situ) PMID:15136142
- Fgf4 (fibroblast growth factor 4): (TS22, RNA in situ) PMID:15136142
- Irf6 (interferon regulatory factor 6): (TS22, RNA in situ) PMID:16245336
- Itgb5 (integrin beta 5): (TS23, RNA in situ) PMID:7848840; (TS26, RNA in situ) PMID:7848840; 1 more
- Jup (junction plakoglobin): (TS26, immunohistochemistry) PMID:11878758
- Lef1 (lymphoid enhancer binding factor 1): (TS22, RNA in situ) PMID:15136142
- Myc (Myc proto-oncogene, bHLH transcription factor): (TS22, RNA in situ) PMID:2911736; (TS24, RNA in situ) PMID:2911736
- Nectin1 (nectin cell adhesion molecule 1): (TS25, RNA in situ) PMID:21038445; (TS23, RNA in situ) PMID:21038445
- Nectin2 (nectin cell adhesion molecule 2): (TS24, RNA in situ) PMID:21038445
- Nectin3 (nectin cell adhesion molecule 3): (TS25, RNA in situ) PMID:21038445; (TS23, RNA in situ) PMID:21038445
- Nectin4 (nectin cell adhesion molecule 4): (TS24, RNA in situ) PMID:21038445
- Pcna (proliferating cell nuclear antigen): (TS26, immunohistochemistry) PMID:18082678
- Pgk1 (phosphoglycerate kinase 1): (TS26, RNA in situ) PMID:18228199
- Ppp3ca (protein phosphatase 3, catalytic subunit, alpha isoform): (TS27, RNA in situ) PMID:22984995
- Ppp3cb (protein phosphatase 3, catalytic subunit, beta isoform): (TS27, RNA in situ) PMID:22984995
- Ppp3r1 (protein phosphatase 3, regulatory subunit B, alpha isoform (calcineurin B, type I)): (TS27, RNA in situ) PMID:22984995
- Prnp (prion protein): (TS26, immunohistochemistry) PMID:21083616
- Wnt10b (WNT family member 10B): (TS22, RNA in situ) PMID:15136142
